Gene group: Fibulins (FBLN)
Species: Homo sapiens
Database: HGNC gene groups
Description: Fibulin (FY-beau-lin) (now known as Fibulin-1 FBLN1 ) is the prototypic member of a multigene family, currently with seven members. Fibulin-1 is a calcium-binding glycoprotein. In vertebrates, fibulin-1 is found in blood and extracellular matrices. In the extracellular matrix, fibulin-1 associates with basement membranes and elastic fibers. The association with these matrix structures is mediated by its ability to interact with numerous extracellular matrix constituents including fibronectin, proteoglycans, laminins and tropoelastin. In blood, fibulin-1 binds to fibrinogen and incorporates into clots.  Fibulins are secreted glycoproteins that become incorporated into a fibrillar extracellular matrix when expressed by cultured cells or added exogenously to cell monolayers. The five known members of the family share an elongated structure and many calcium-binding sites, owing to the presence of tandem arrays of epidermal growth factor-like domains. They have overlapping binding sites for several basement-membrane proteins, tropoelastin, fibrillin, fibronectin and proteoglycans, and they participate in diverse supramolecular structures. The amino-terminal domain I of fibulin consists of three anaphylatoxin -like (AT) modules, each approximately 40 residues long and containing four or six cysteines. The structure of an AT module was determined for the complement-derived anaphylatoxin C3a, and was found to be a compact alpha-helical fold that is stabilized by three disulphide bridges in the pattern Cys14, Cys25 and Cys36 (where Cys is cysteine). The bulk of the remaining portion of the fibulin molecule is a series of nine EGF-like repeats.
Identifier: HGNC group 556

Members (8):
HMCN1, EFEMP1, EFEMP2, FBLN5, FBLN2, HMCN2, FBLN7, FBLN1
